# autosomal recessive spinocerebellar ataxia 20

Organism: Xenopus tropicalis
Source: Alliance of Genome Resources disease annotations
Evidence codes: IEA electronic annotation

An autosomal recessive cerebellar ataxia that is characterized by severely delayed psychomotor development with poor or absent speech, wide-based or absent gait, coarse facies, and cerebellar atrophy and that has material basis in homozygous mutation in the SNX14 gene on chromosome 6q14.

Associated genes (3):
- snx13 (sorting nexin 13): implicated via orthology, IEA based on MDM1 (Sce)
- snx14 (sorting nexin 14): implicated via orthology, IEA based on SNX14 (Hsa)
- snx25 (sorting nexin 25): implicated via orthology, IEA based on MDM1 (Sce)

Identifier: DOID:0080066
Synonyms: SCAR20
Parent terms: is a autosomal recessive cerebellar ataxia
